Set: endopeptidase activity (GO:0004175)
Species: Caenorhabditis elegans
Database: WormEnrichr library GO Molecular Function AutoRIF Predicted zscore
Set type: genes predicted for the term from their co-expression with genes already linked to it

Genes (200):
cgh-1, T24D1.3, R04D3.3, F55A11.7, mtm-3, ubxn-6, cdc-7, Y43E12A.3, ima-2, gei-17, pig-1, fsn-1, clk-2, mcm-2, mex-1, npp-14, dgtr-1, elli-1, xpa-1, Y56A3A.16, F58G1.2, pgap-1, W06B4.1, cdk-2, gras-1,
uba-1, rcor-1, bath-40, W06D11.1, samp-1, allo-1, ZK546.2, memi-3, ztf-20, xpo-1, marc-3, ptc-1, Y65A5A.2, dab-1, cpg-3, Y73B3A.1, mex-6, R11D1.1, cyld-1, egg-2, suco-1, memi-1, deps-1, scav-2, lex-1,
F56C9.10, puf-8, F28F8.9, W04A8.6, dscc-1, nte-1, usip-1, xrep-4, gldi-2, wago-1, sqv-5, gld-1, C50B6.3, mex-5, K12D12.5, rnp-8, rskn-1, aph-1, rml-1, oma-2, zyg-9, nos-1, T09F3.2, nemp-1, lst-4,
dagl-2, npp-9, trmt-6, H20J04.6, R10H10.7, Y77E11A.7, nefr-1, pipp-4P, osta-3, puf-10, mip-2, cept-2, C27D9.1, puf-11, ppm-1.A, npp-7, lem-4, Y57A10A.31, rev-3, cpar-1, F19B10.5, C16A3.2, oops-1, pod-1, cpg-2,
F30F8.10, gfat-1, ubxn-3, zyg-11, memi-2, kin-4, F31F6.1, srgp-1, lin-41, eif-2A, gld-3, M01F1.8, zif-1, gtbp-1, K11H3.4, cey-2, hpo-9, Y59A8B.21, mtm-6, gfl-1, haps-1, F54D11.3, nmat-2, F58B3.6, puf-5,
ikke-1, cpg-1, trcs-2, C50E3.5, tbcd-1, acs-13, F26F2.7, znf-236, gyg-2, atx-3, meg-1, C01F1.6, puf-7, hat-1, hrde-1, gld-4, ari-2, egg-3, gln-5, apx-1, dhs-1, bath-44, mre-11, pqn-59, ani-1,
gfat-2, K03H1.11, exos-4.2, wdr-5.3, F43D2.2, egg-1, tbc-20, daz-1, cyp-31A2, drp-1, orc-4, mlst-8, cbd-1, T01C3.3, metl-1, slfl-5, ZK973.1, sumv-1, vps-32.1, B0207.6, pup-2, T19B4.5, abi-1, K09E3.7, set-17,
zwl-1, F55A12.5, par-3, inpp-4B, fnip-2, hmp-2, cey-3, M106.2, ing-3, F33E11.3, spn-4, lat-1, T24D1.2, wee-1.3, rme-2, chin-1, gla-3, cku-70, meg-2, F31F6.3, hrpk-1, cye-1, crml-1, puf-3, ima-1
